Organism: Rattus norvegicus
Source: Gene Ontology annotations
Aspect: molecular function
Evidence codes: IEA electronic annotation; ISO sequence orthology; ISS sequence or structural similarity

Genes annotated directly (7):
- Wdr91 (WD repeat domain 91): enables, IEA; ISS; ISO
- Washc1 (WASH complex subunit 1): enables, ISO
- Atg14 (autophagy related 14): enables, IEA; ISO
- Wdr81 (WD repeat domain 81): enables, ISS; ISO
- Trim27 (tripartite motif-containing 27): enables, IEA; ISO
- Rubcn (rubicon autophagy regulator): enables, ISO
- Pik3ip1 (phosphoinositide-3-kinase interacting protein 1): enables, ISS; IEA; ISO

GO term: phosphatidylinositol 3-kinase inhibitor activity
Binds to and decreases the activity of a phosphatidylinositol 3-kinase (PI3K).
Identifier: GO:0141039
Parent terms: is a phosphatidylinositol 3-kinase regulator activity
